# DISULFIRAM

Organism: Homo sapiens
Source: Probes & Drugs

Targets (85):
- ALDH2 (aldehyde dehydrogenase 2 family member): inhibitor; biochemical pActivity 5.47; drug target
- ALOX15 (arachidonate 15-lipoxygenase): biochemical pActivity 6.4
- CCR2 (C-C motif chemokine receptor 2): cellular pActivity 5.82
- PMP22 (peripheral myelin protein 22): biochemical pActivity 4.92
- HSD17B10 (hydroxysteroid 17-beta dehydrogenase 10): biochemical pActivity 4.6
- NPSR1 (neuropeptide S receptor 1): biochemical pActivity 4.8
- DRD2 (dopamine receptor D2): cellular pActivity 4.88
- HSP90AA1 (heat shock protein 90 alpha family class A member 1): biochemical pActivity 5.29
- ALDH1A1 (aldehyde dehydrogenase 1 family member A1): biochemical pActivity 6.82
- CYP3A4 (cytochrome P450 family 3 subfamily A member 4): biochemical pActivity 5.1
- PTBP1 (polypyrimidine tract binding protein 1): biochemical pActivity 5.0
- TRPA1 (transient receptor potential cation channel subfamily A member 1): cellular pActivity 5.52
- PKM (pyruvate kinase M1/2): biochemical pActivity 4.6
- MGLL (monoglyceride lipase): covalent; biochemical pActivity 5.9
- PHGDH (phosphoglycerate dehydrogenase): biochemical pActivity 6.23
- ALOX12 (arachidonate 12-lipoxygenase, 12S type): biochemical pActivity 5.5
- ALDH3A2 (aldehyde dehydrogenase 3 family member A2): inhibitor
- THPO (thrombopoietin): biochemical pActivity 6.4
- FFP: biochemical pActivity 5.52
- OPRK1 (opioid receptor kappa 1): cellular pActivity 5.41
- EHMT1 (euchromatic histone lysine methyltransferase 1): biochemical pActivity 5.8
- HTR2B (5-hydroxytryptamine receptor 2B): cellular pActivity 4.56
- ADRA2A (adrenoceptor alpha 2A): cellular pActivity 5.52
- HRH3 (histamine receptor H3): biochemical pActivity 4.59
- PDE4A (phosphodiesterase 4A): biochemical pActivity 5.12
- LOXL3 (lysyl oxidase like 3): cellular pActivity 7.03
- SLC6A2 (solute carrier family 6 member 2): cellular pActivity 4.16
- LOX (lysyl oxidase): cellular pActivity 6.5
- HTT (huntingtin): biochemical pActivity 6.1
- OPRM1 (opioid receptor mu 1): biochemical pActivity 4.92; cellular pActivity 5.65
- ADRA1A (adrenoceptor alpha 1A): cellular pActivity 4.83
- SLC6A3 (solute carrier family 6 member 3): biochemical pActivity 4.79; cellular pActivity 5.38
- DRD4 (dopamine receptor D4): cellular pActivity 5.73
- FBP1 (fructose-bisphosphatase 1): covalent; biochemical pActivity 5.89
- AMPC: biochemical pActivity 4.0
- DRD3 (dopamine receptor D3): biochemical pActivity 5.65; cellular pActivity 6.2
- CCR4 (C-C motif chemokine receptor 4): biochemical pActivity 5.22
- MAPT (microtubule associated protein tau): biochemical pActivity 5.38
- LEF: biochemical pActivity 5.4
- FBXO3 (F-box protein 3): biochemical pActivity 4.72
- KDM5A (lysine demethylase 5A): biochemical pActivity 5.0
- BLANDM-1: biochemical pActivity 6.89
- TP53 (tumor protein p53): biochemical pActivity 4.6
- CASP1 (caspase 1): biochemical pActivity 5.74
- GL50803_0016453: inhibitor; covalent
- MAPK3 (mitogen-activated protein kinase 3): biochemical pActivity 5.82
- MAOA (monoamine oxidase A): cellular pActivity 4.86
- CBK: biochemical pActivity 6.22
- ABHD5 (abhydrolase domain containing 5, lysophosphatidic acid acyltransferase): biochemical pActivity 5.79
- HTR1A (5-hydroxytryptamine receptor 1A): biochemical pActivity 4.65
- GSDMD (gasdermin D): biochemical pActivity 6.4
- GMNN (geminin DNA replication inhibitor): biochemical pActivity 4.65
- LMNA (lamin A/C): biochemical pActivity 6.75
- REP: biochemical pActivity 5.03
- DRD1 (dopamine receptor D1): biochemical pActivity 4.64; cellular pActivity 5.82
- RORC (RAR related orphan receptor C): biochemical pActivity 6.35
- KMT2A (lysine methyltransferase 2A): biochemical pActivity 4.4
- PHKA2 (phosphorylase kinase regulatory subunit alpha 2): biochemical pActivity 4.8
- PLIN5 (perilipin 5): biochemical pActivity 5.79
- CYP2C19 (cytochrome P450 family 2 subfamily C member 19): biochemical pActivity 5.7
- PF3D7_1443900: biochemical pActivity 5.34
- ADRA2B (adrenoceptor alpha 2B): cellular pActivity 5.66
- NLRP3 (NLR family pyrin domain containing 3): cellular pActivity 5.52
- CXCR2 (C-X-C motif chemokine receptor 2): cellular pActivity 5.3
- LOXL2 (lysyl oxidase like 2): cellular pActivity 6.82
- CHRM1 (cholinergic receptor muscarinic 1): biochemical pActivity 4.9; cellular pActivity 4.72
- PLIN1 (perilipin 1): biochemical pActivity 5.16
- FAAH (fatty acid amide hydrolase): covalent; biochemical pActivity 4.44
- ADORA3 (adenosine A3 receptor): biochemical pActivity 5.84; cellular pActivity 6.58
- CCR5 (C-C motif chemokine receptor 5): cellular pActivity 4.69
- CYP2C9 (cytochrome P450 family 2 subfamily C member 9): biochemical pActivity 6.0
- EHMT2 (euchromatic histone lysine methyltransferase 2): biochemical pActivity 6.22
- AGTR1 (angiotensin II receptor type 1): biochemical pActivity 5.18
- NFKB1 (nuclear factor kappa B subunit 1): biochemical pActivity 5.15
- GLMU: biochemical pActivity 4.07
- FTL (ferritin light chain): biochemical pActivity 4.53
- HPGD (15-hydroxyprostaglandin dehydrogenase): biochemical pActivity 5.52
- HTR1B (5-hydroxytryptamine receptor 1B): biochemical pActivity 5.5
- DBH (dopamine beta-hydroxylase): inhibitor
- MTOR (mechanistic target of rapamycin kinase): cellular pActivity 6.53
- ACHE (acetylcholinesterase (Yt blood group)): biochemical pActivity 4.85
- ABCB11 (ATP binding cassette subfamily B member 11): biochemical pActivity 4.76
- LOXL4 (lysyl oxidase like 4): cellular pActivity 7.23
- HTR6 (5-hydroxytryptamine receptor 6): cellular pActivity 4.96
- CYP1A2 (cytochrome P450 family 1 subfamily A member 2): biochemical pActivity 5.5; cellular pActivity 5.4
